ZNF578 (zinc finger protein 578)
Homo sapiens, ChEA3 tissue library, liver

Content: genes co-expressed with the factor in samples of this tissue

Co-expressed genes (300):
CHST5, FKBP9P1, KLLN, SRGAP2B, MIR9-1HG, KAT7, DPPA4, ANKS1B, AC008686.1, PGBD4, PDGFA, ELAVL3, ABC7-42418200C9.1, FAM76A, MS4A2, AC091493.1, EMX2, CNR2, CD47, CPEB1, BROX, LMO3, RPS3AP46, RP11-113I24.1, ZSWIM1,
EFR3B, RP11-473P24.2, RP11-354K4.1, BAG4, PPIAL4G, SCRG1, GPATCH2, ZNF527, CRB1, RP11-350G24.2, SFI1, GCM1, CELF4, MSX1, CTD-2062F14.2, KB-1980E6.2, NCAM1, TRIM72, MTHFD2P1, KIAA1210, SCUBE1, GPR85, PPM1N, SPATA17, ZNF688,
TBR1, MYOG, BCL10, DAW1, DPP6, DNAJB5P1, PPIL6, LRTM1, RNF150, C10orf67, BCDIN3D, ZNF285, LRRC37A, PPIE, ZNF462, HNRNPA1P54, RPGRIP1, DCUN1D3, FGF8, GABBR2, CCR4, GDPGP1, SLITRK2, SLC26A4, EYA1,
TTLL5, DR1, MINAR2, SAG, EEF1A1P31, CDH4, AICDA, SENP2, UBTFL9, MSI1, ZNF333, ZNF354B, FCGR2A, FFAR2, NABP1, HMGN1P14, NIFKP4, RNASEH2B, PCDHB1, MON1B, OR9Q1, WNT3, ACVR2A, PTCH2, SLC30A4,
ZNF284, MYO3B, ADRB1, SYT14, ZNF66, RNY4P13, ZNF280B, TTI2, LLNLF-187D8.1, XYLT2, ENOX1, FAM110D, GSTT4, RIPPLY3, IL5RA, RP1-34L19.1, CD3G, OPRK1, ZBTB8B, CDC5L, TIAL1, FGF18, USP27X, CCBE1, AP3B2,
ERCC4, PCNX2, RAD51C, RP5-994D16.11, MICA, EEF1A1P13, RP11-43P5.1, CSF2RA, RP11-93O17.2, RP11-154D6.2, ZNF70, SLC25A48, CELF5, SERAC1, GRIA4, PARD6B, BLTP3A, SNHG33, RSRC1, ST8SIA1, TIMM50, PTGIR, TNFRSF13C, DCLRE1C, ALG14,
SHOX, TOX4, NMD3, AC004386.4, ZDHHC15, RP5-928E24.4, ZNF638, CCNDBP1, CDKL1, TRIM45, SUZ12P1, SLC60A2P1, RP11-451G4.2, RP11-477G18.1, RIN2, MAPKBP1, ZNF286B, FABP5P3, PIGX, ZNF320, ZNF100, STAG2, CNKSR2, RPS2P45, KCNJ3,
FBXO48, HTATSF1P1, RP11-503N18.5, CACNA1A, RP11-358L22.2, IL1RAPL1, RPL23A, ZNF268, UBTFL11, HYAL4, TAF1D, DNAL1, CDC42SE1, ZNF26, SDC3, TNIP3, SIX3, RP11-435I10.5, NOP56, RP1-81D8.6, CTC1, KCNMB1, FAM110B, TMEM107, AC002429.5,
ZNF414, KHDC1, RP11-820K3.2, ATP8A2, RIT1, RPS6KA6, CYCSP35, KCTD19, TRIML2, RPL3, TNFSF13B, GPALPP1, PLAG1, RP4-569D19.5, TDRD12, ADNP, GNPTAB, GBP1P1, GRM3, FSD2, AC009506.2, RAD52, TRO, NEK8, SENP5,
GDAP2, RP11-428P16.3, ZNF652, ZSCAN23, CFAP157, CSKMT, ATP5PBP7, RAD54L2, AC073055.2, DCD, EXPH5, AC003002.6, NOVA1, C16orf54, ZNF426, USF1, ZNF570, PPP3CA, OR7E148P, PSG2, AC083899.1, HINT3, WDR43, CCNB3P1, MEIOC,
PRSS55, AC104297.1, TFAP2C, RBFOX3, PXYLP1, RNASEH1, EIF4A2, TRIM38, PLCE1, SCN2B, RBMXL3, CLASP1, SRGAP1, BTBD9, GJD2, TTC16, RP5-1106H14.1, SCAND3, RAB12, SUMO2P6, TMSB15B, MMACHC, CCDC27, DKC1, ADCY9,
RP11-584P21.4, DDX43P1, CDKAL1, NOP58, RP11-701H24.9, RP11-344N17.6, FBXL17, LYPD4, NPM1P14, HAUS5, RP11-185O21.1, PAX5, SETP5, RP11-308D16.1, RP11-346J10.3, MAGED4, FAF2P1, RP11-451O18.1, ME2, KRTAP5-4, ERHP1, RP11-146N23.1, RPL7AP64, TCEANC2, RBMX
